Gene set: actin filament-based process
Species: Homo sapiens
Database: Harmonizome dataset GO Biological Process Annotations 2015
Description: Any cellular process that depends upon or alters the actin cytoskeleton, that part of the cytoskeleton comprising actin filaments and their associated proteins. (Gene Ontology, GO_0030029)
Link: http://amigo.geneontology.org/amigo/term/GO:0030029
Set type: biological process

Genes (318):
ARPC1A, VIL1, ADD1, CTTN, DES, CAVIN3, PTPN1, PHACTR4, RAC1, RAB13, SCIN, SRF, RAP1GDS1, ARPC5, RACGAP1, MRAS, EPB41L2, GSN, MYO18A, NKX2-5, LPIN1, CAP1, GPR65, TAOK2, MYH4,
BRK1, MAP3K1, DTNBP1, ACTN3, TTN, MYBPC3, PLEK2, NF2, CAMK2D, FSCN1, NISCH, FGD2, FLNA, RHOU, CUL3, ACTC1, XIRP2, NF1, CORO2B, CAPN10, PTK2B, EPB41L3, PARD3, FLNB, S100A9,
NPHP4, EPB41, ARRB1, SELE, MYH7, MYBPC2, LMOD3, XIRP1, KRT19, MYH11, MYO1B, FNBP1L, FMNL1, ARFIP2, BRSK2, ARHGEF18, KRAS, RHOG, FOXJ1, MEF2A, MYOZ1, FMNL3, INPP5K, SSH1, PFN3,
KLHL17, MKLN1, MOB2, MYBPC1, BCR, ITPKA, AMOT, SPECC1L, MYH2, PARVG, ADRA2A, EPB41L5, SPTBN5, KLHL41, ABLIM2, PARVB, SRC, SPIRE1, ALKBH4, S1PR1, PDGFA, DLC1, MYO7A, CDC42BPA, RHOJ,
PFN1, CORO1B, FHL3, EPB41L1, PIP5K1C, MINK1, LIMK1, ACTG1, AQP1, MYL6, MYO5A, INF2, NEB, WAS, DIAPH3, PDPK1, MAP3K19, CSRP3, CAPZB, NPHP1, MYH14, FGD6, PACSIN2, ARF6, MYH8,
DAAM2, PRKG1, NHERF1, NPHS2, CFLAR, MYL3, TNNI3, PAK1, EMP2, CDC42EP2, RFLNB, HRAS, FGF7, VIM, TNNT2, TRPV4, DLG1, TNNT3, TNIK, HIP1, SSH2, CXCL1, SRGAP2, PROX1, FHOD3,
TNNI1, NUAK2, TNNT1, SDAD1, ROCK1, KRT8, CYTH2, LMOD1, LMOD2, MYH6, CNN2, ELMO1, MYO1E, CAPN3, DAAM1, RHOQ, ANTXR1, PDLIM7, BMP10, INSRR, KIT, WASF2, F11R, RAP2A, TNXB,
TPM4, PHACTR1, CNN1, PDGFB, CORO1C, TNNC1, CORO2A, MYL4, EPB41L4B, TNNI2, OBSCN, PAFAH1B1, FRMD6, PLEK, KLHL1, PDGFRA, RALA, CDC42, ADD2, SH2B2, OBSL1, MYH10, CFL1, TNFAIP1, FGD4,
FLII, PTK7, HIP1R, CALR, ZYX, FGD3, FGD5, LURAP1, ARHGDIB, DYNLL1, CDK5, PDCD10, TNNC2, WIPF1, DSTN, MYL6B, MYO6, ABL1, MYL1, FSCN2, ANKRD1, EPS8, LLGL1, FRK, LDB3,
GAS2L3, WASL, PFN2, ARHGAP26, FGD1, RAN, NCKAP1, PTK6, ARHGEF17, SIX4, LIMCH1, CORO6, RND3, FARP2, ARHGEF5, RAC3, MYLK3, FMNL2, MICALL2, ABLIM3, TPM2, MON2, CDC42BPB, SDCBP, MYL2,
TMOD1, TESK2, SIPA1L1, NEURL2, BCL6, TRIOBP, TMOD3, SHC1, ATP2C1, ACTA1, CNN3, MTSS1, RICTOR, TRIP10, OPHN1, PARVA, PFDN1, TPM1, STRIP1, MYPN, ITGB1, CDC42BPG, IQSEC2, SLC9A1, PRKAR1A,
FGF10, MYH9, CASQ1, ARHGEF11, SUN2, CASQ2, CFL2, RHOA, PDGFRB, TMOD4, ABR, TCAP, SHROOM3, IQSEC1, TPM3, PIP5K1A, DMD, ITGB5, NRAS, ROCK2, SPIRE2, SORBS1, ACTN2, MYO9B, IQSEC3,
FER, PRKCZ, TRPM7, TMOD2, SHROOM4, TLN1, CORO1A, DMTN, SYNE2, SRMS, MYH3, DOCK2, CXADR, EHD2, KCTD13, ATXN3, NCKAP1L, FBXO8
